Organism: Schizosaccharomyces pombe
Source: PomBase single-locus phenotype annotations

Genes whose perturbation gives this phenotype (4):
- pin1 (peptidyl-prolyl cis-trans isomerase Pin1): pin1delta (deletion, cell growth assay) PMID:33410907
- trx1 (thioredoxin Trx1): trx1delta (deletion, Western blot assay) PMID:37572670
- tpx1 (thioredoxin peroxidase Tpx1): tpx1+ (wild_type, Overexpression, Western blot assay) PMID:37572670
- wis1 (mitogen-activated protein kinase kinase Wis1): wis1-M395G (amino_acid_mutation, Not assayed or wild type, Western blot assay) PMID:37572670; wis1-M395A (amino_acid_mutation, Not assayed or wild type, Western blot assay) PMID:37572670

Phenotype: decreased protein phosphorylation during cellular response to oxidative stress
A cellular process phenotype observed in the vegetative growth phase of the life cycle in which the phosphorylation of one or more specific proteins, or of specific protein sites, occurs to a lower extent than normal when the cell is subject to oxidative stress.
Identifier: FYPO:0007620
Synonyms: decreased protein phosphorylation during cellular response to oxidative stress during vegetative growth; decreased protein phosphorylation during oxidative stress response; reduced protein phosphorylation during cellular response to oxidative stress
Parent terms: is a decreased protein phosphorylation during vegetative growth
